Organism: Macaca mulatta
Source: Gene Ontology annotations
Aspect: biological process
Evidence codes: IEA electronic annotation

Genes annotated directly: involved in, IEA (6):
MYOCD SUPT6H IGF2 CAMK1 CDK9 MEGF10

Further genes annotated to more specific terms (69):
- SHOX2 (SHOX homeobox 2)
- NOTCH2 (notch receptor 2)
- PROX1 (prospero homeobox 1)
- KIT (KIT proto-oncogene, receptor tyrosine kinase)
- PIEZO1 (piezo type mechanosensitive ion channel component 1)
- BMP10 (bone morphogenetic protein 10)
- FOXO4 (forkhead box O4)
- SHH (sonic hedgehog signaling molecule)
- FBXO22 (F-box protein 22)
- NOTCH1 (notch receptor 1)
- OLFM2 (olfactomedin 2)
- NFATC2 (nuclear factor of activated T cells 2)
- CTH (cystathionine gamma-lyase)
- MYF5 (myogenic factor 5)
- TTN (titin)
- ENG (endoglin)
- FRS2 (fibroblast growth factor receptor substrate 2)
- NFATC1 (nuclear factor of activated T cells 1)
- CYP26B1 (cytochrome P450 family 26 subfamily B member 1)
- HEY1 (hes related family bHLH transcription factor with YRPW motif 1)
- MECP2 (methyl-CpG binding protein 2)
- NKX2-5 (NK2 homeobox 5)
- MYOG (myogenin)
- PDGFB (platelet derived growth factor subunit B)
- BMP2 (bone morphogenetic protein 2)
- ID2 (inhibitor of DNA binding 2)
- MMP14 (matrix metallopeptidase 14)
- IGF1 (insulin like growth factor 1)
- TGFB1 (transforming growth factor beta 1)
- GSK3B (glycogen synthase kinase 3 beta)
- MEF2C (myocyte enhancer factor 2C)
- HDAC5 (histone deacetylase 5)
- SOX6 (SRY-box transcription factor 6)
- MDM2 (MDM2 proto-oncogene)
- RBM24 (RNA binding motif protein 24)
- ACTN3 (actinin alpha 3)
- CCN3 (cellular communication network factor 3)
- EREG (epiregulin)
- MYF6 (myogenic factor 6)
- MYOD1 (myogenic differentiation 1)
- EDN1 (endothelin 1)
- TMEM119 (transmembrane protein 119)
- ARRB2 (arrestin beta 2)
- SMYD1 (SET and MYND domain containing 1)
- GPER1 (G protein-coupled estrogen receptor 1)
- TCF23 (transcription factor 23)
- EFEMP2 (EGF containing fibulin extracellular matrix protein 2)
- DLL1 (delta like canonical Notch ligand 1)
- MAPK11 (mitogen-activated protein kinase 11)
- SIRT1 (sirtuin 1)
- NOTCH4 (notch receptor 4)
- SOD2 (superoxide dismutase 2)
- RBPMS2 (RNA binding protein, mRNA processing factor 2)
- LMOD3 (leiomodin 3)
- DKK1 (dickkopf WNT signaling pathway inhibitor 1)
- SIK1 (salt inducible kinase 1)
- RPL3L (ribosomal protein L3 like)
- PDCD4 (programmed cell death 4)
- ATP11A (ATPase phospholipid transporting 11A)
- PTBP1 (polypyrimidine tract binding protein 1)
- MAML1 (mastermind like transcriptional coactivator 1)
- BHLHE41 (basic helix-loop-helix family member e41)
- MAPK14 (mitogen-activated protein kinase 14)
- MESP1 (mesoderm posterior bHLH transcription factor 1)
- NFATC3 (nuclear factor of activated T cells 3)
- FZD7 (frizzled class receptor 7)
- BMP4 (bone morphogenetic protein 4)
- DNMT1 (DNA methyltransferase 1)
- HEY2 (hes related family bHLH transcription factor with YRPW motif 2)

GO term: regulation of muscle cell differentiation
Any process that modulates the frequency, rate or extent of muscle cell differentiation.
Identifier: GO:0051147
Parent terms: is a regulation of cell differentiation
Regulates: regulates muscle cell differentiation
Child terms with annotated genes: negative regulation of muscle cell differentiation (30); positive regulation of muscle cell differentiation (42); regulation of smooth muscle cell differentiation (25); regulation of striated muscle cell differentiation (41)
